thromboxane-A synthase activity
Homo sapiens, Gene Ontology annotations

Catalysis of the reaction: prostaglandin H(2) = thromboxane A(2).

Identifier: GO:0004796
Parent terms: is a intramolecular oxidoreductase activity
Aspect: molecular function
Evidence codes: EXP inferred from experiment; IBA biological aspect of ancestor; IDA direct assay; IEA electronic annotation; IMP mutant phenotype; TAS traceable author statement

Genes annotated directly (2):
- CYP2S1 (cytochrome P450 family 2 subfamily S member 1): enables, IDA PMID:21068195; IEA
- TBXAS1 (thromboxane A synthase 1): enables, IMP PMID:11097184; IDA PMID:11297515; EXP PMID:22735388; EXP PMID:24009185; 5 more
